# SCID

Organism: Homo sapiens
Source: Human Protein Atlas

Genes (20):
CIITA, RAG2, CD3D, ADA, DCLRE1C, IL2RG, BCL11B, LIG4, ZAP70, IL7R, RFXAP, PRKDC, NHEJ1, PTPRC, RAG1, RFXANK, AK2, IKBKB, RFX5, JAK3
